# C21orf58

Organism: Homo sapiens
Source: miEAA, NPInter mature

microRNAs (18):
hsa-miR-4319, hsa-miR-331-3p, hsa-miR-129-5p, hsa-miR-613, hsa-miR-125a-3p, hsa-miR-7-2-3p, hsa-miR-217-5p, hsa-miR-145-3p, hsa-miR-127-5p, hsa-miR-299-3p, hsa-miR-328-3p, hsa-miR-129-2-3p, hsa-miR-423-5p, hsa-miR-125b-5p, hsa-miR-149-3p, hsa-miR-31-5p, hsa-miR-5195-3p, hsa-miR-134-5p
